# NEK10 (NIMA related kinase 10)

Organism: Homo sapiens
Source: KEA3, ARCHS4.coexp library
Content: genes co-expressed with the kinase across public RNA-seq samples

Co-expressed genes (300):
AADACL2, ABCA13, ABCA5, ADGB, ADH7, AGBL2, AGR3, AK7, AK8, AK9, ALCAM, ALDH3A1, ALDH3B1, ALMS1, ALOX15, ANKRD66, ANKUB1, APOBEC4, AQP5, ARHGAP18, ARMC2, ARMC3, ATP2C2, B4GALNT2, BBOF1,
BEST4, BPIFB1, CACNG6, CAPN9, CAPS, CAPS2, CAPSL, CATSPERD, CC2D2A, CCDC125, CCDC146, CCDC162P, CCDC17, CCDC170, CCDC187, CCDC190, CCDC30, CCDC33, CCDC39, CCDC40, CCDC60, CCDC78, CCDC89, CD164L2, CDH26,
CDHR3, CDHR4, CDS1, CELSR1, CEP126, CES4A, CETN2, CFAP100, CFAP126, CFAP144, CFAP157, CFAP184, CFAP206, CFAP221, CFAP263, CFAP43, CFAP44, CFAP45, CFAP46, CFAP47, CFAP52, CFAP53, CFAP54, CFAP57, CFAP61,
CFAP65, CFAP69, CFAP70, CFAP73, CFAP74, CFAP77, CFAP91, CFAP99, CHST6, CHST9, CIBAR2, CIMAP3, CIMIP2B, CLIC6, CLMN, CLXN, CNGA4, CRACDL, CROCC, CROCC2, CXCL17, CYP2B7P, CYP2F1, CYP4B1, CYP4X1,
DAW1, DCDC1, DCDC2B, DGKH, DHRS9, DLEC1, DNAAF1, DNAAF11, DNAAF3, DNAH1, DNAH10, DNAH11, DNAH12, DNAH2, DNAH3, DNAH5, DNAH6, DNAH7, DNAH9, DNAI1, DNAI2, DNAI3, DNAI4, DNAI7, DNAJA4,
DNAJB13, DNAL1, DNALI1, DRC1, DRC2, DRC3, DRC7, DRC9, DTHD1, DUOX1, DYDC2, DYNC2H1, DYNLRB2, DYNLT5, DZIP1L, DZIP3, ECT2L, EFCAB10, EFCAB12, EFCAB6, EFHB, EFHC1, ENKUR, EPPIN, ERICH3,
FAM216B, FAM227A, FAM81B, FANK1, FBXO15, FHAD1, FMO6P, FOXJ1, FRMPD2, FRMPD2B, GAS2L2, GOLGA2P5, GSTA1, GSTA2, HSPD1P21, HYDIN, IFT140, IFT172, IFT38, IFT54, IL5RA, INTU, IQUB, KATNIP, KCNRG,
KIAA2012, KIF21A, KIF27, LDLRAD1, LOC102723475, LRP11, LRRC10B, LRRC18, LRRC23, LRRC43, LRRC46, LRRC71, LRRC74B, LRRIQ1, MAP3K19, MAPK15, MARCHF10, MDH1B, MOK, MORN5, MROH9, MS4A8, MSMB, MUC15, MUC16,
MUC5AC, MYCBPAP, NBEA, NEK11, NEK5, NHLRC4, NME5, NPHP1, NSUN7, NWD1, ODAD1, ODAD2, ODAD3, ODAD4, ODF2L, PCM1, PIGR, PLEKHG7, PLEKHS1, PPIL6, PROM1, PROS1, PRR29, PTPRT, RAB36,
RABL2A, RABL2B, RGS22, RIBC1, ROPN1L, RP1, RSPH1, RSPH10B, RSPH10B2, RSPH3, RSPH4A, SAXO2, SAXO4, SCGB1A1, SCGB3A1, SEC14L3, SERPINB11, SLC22A4, SLC44A4, SLC9C2, SLPI, SNTN, SPA17, SPAG1, SPAG17,
SPAG6, SPAG8, SPATA17, SPATA18, SPATA6L, SPATS1, SPEF1, SPEF2, SRD5A2, STK33, STOML3, SYNE1, SYTL2, TBC1D8, TCTN1, TEKT1, TEKT2, TEKT4, TEX26, TEX9, TIPE1, TMEM190, TMEM231, TMEM232, TMEM67,
TMT1A, TOGARAM2, TPPP3, TSGA10, TSNAXIP1, TSPAN1, TSPAN19, TTC21A, TTC29, TTLL10, TTLL9, TUBA4B, UBXN10, UGT2A1, ULK4, VWA3A, VWA3B, WDR38, WDR49, WFDC2, WFDC6, ZBBX, ZMYND10, ZNF440, ZNF474
